H3K4me3 cortical plate mm9
Mus musculus, Enrichr library ENCODE Histone Modifications 2015

Set type: genes marked by a histone modification in a cell type, from ChIP-seq
Resource: http://genome.ucsc.edu/ENCODE/downloads.html

Genes (1999):
0610040F04Rik, 1110038B12Rik, 1110038F14Rik, 1700001G11Rik, 1700010I14Rik, 1700010K23Rik, 1700016H13Rik, 1700028I16Rik, 1700101I11Rik, 1700120C14Rik, 1810012K16Rik, 1810021B22Rik, 1810044D09Rik, 2310001H17Rik, 2310009B15Rik, 2310057M21Rik, 2500004C02Rik, 2610008E11Rik, 2610035D17Rik, 2610306M01Rik, 2810405F15Rik, 2810408I11Rik, 2900097C17RIK, 3010001F23Rik, 3110001I22RIK,
3110040N11Rik, 4732416N19Rik, 4921524J17Rik, 4930444P10Rik, 4930447C04Rik, 4930447N08Rik, 4930455B14Rik, 4930509E16Rik, 4930520O04Rik, 4930555B11Rik, 4931440J10Rik, 4933404O12Rik, 4933433G15Rik, 5330434G04Rik, 5430440P10Rik, 5530601H04Rik, 5730405O15Rik, 5730522E02Rik, 6430571L13Rik, 6530402F18Rik, 9130008F23Rik, 9130019P16Rik, 9130401M01Rik, 9230116N13Rik, 9330175M20Rik,
9530036O11Rik, 9530080O11Rik, A330041J22Rik, A330076H08Rik, A430035B10Rik, A630089N07Rik, A730008H23Rik, A830009L08Rik, A930001C03Rik, A930024E05Rik, AA388235, AA543186, Aass, Abca6, Abca8b, Abcb6, Abcc9, Abhd14b, Abraxas1, Abt1, Acaa1b, Acad10, Acad11, Acadm, Acadvl,
Aco1, Acot1, Acot2, Acot4, Acox1, Acox3, Actr1a, Acyp2, Adam12, Adam18, Adamts15, Adamts17, Adamts5, Adamtsl1, Adck1, Adcy7, Adcy9, Adgrg2, Adgrg6, Adgrv1, Aebp2, Afg1l, Agbl3, Ago1, Agpat2,
Agtr1a, AI317395, AI464131, AI467606, Aif1l, Aifm1, Aifm2, Aimp1, Ajuba, Akap12, Akap6, Akap8, Akap8l, Akr1e1, Aldh16a1, Aldh1a3, Aldh1l1, Aldh2, Aldh3a2, Aldh6a1, Alg11, Alg12, Alg13, Alg14, Alg9,
Alkal2, Alkbh2, Alkbh5, Alox12b, Alpk1, Anapc1, Angptl1, Ankef1, Ankmy1, Ankrd10, Ankrd27, Ankrd45, Ano3, Antkmt, Antxr1, Antxr2, Ap1g2, Ap1m1, Ap1s1, Ap1s3, Ap3b2, Ap4e1, Ap5s1, Apaf1, Apba2,
Hap1, Aph1c, Apmap, Apool, Aptx, Areg, Arf2, Por, Arhgap28, Arhgap35, Arl10, Arl6ip4, Armc10, Armc6, Armcx4, Armcx6, Armh4, Arpin, Arsi, Arsj, Dok1, Arx, Asic4, Aste1, Atf6,
Atf7ip, Atf7ip2, Atg4c, Atic, Atox1, Atp2c1, Atp5mc2, Atp5mj, Atp6v1a, Atp6v1e1, Atp7a, Atp8b5, Atrx, Atxn1, Atxn10, Atxn7l2, AV051173, AW549877, Azin1, B230119M05Rik, B230208H11Rik, B230216N24Rik, B230312C02Rik, B2m, B3galt5,
B4galt1, Bad, Baiap2, Baiap2l1, Bambi, Baz2b, Bbs1, Bbs12, Bbs2, Bbs4, BC003331, BC003965, BC005561, BC017158, BC027231, BC028528, BC029722, BC030867, BC051226, BC051628, BC053749, BC055111, Bcar3, Bckdha, Bcl2l1,
Bco2, Bdp1, Bend5, Bet1, Bid, Bin2, Bloc1s1, Bmpr1b, Bnip3, Bola1, Bola2, Bpgm, Brca2, Brme1, Bsdc1, Bspry, Bst2, Btbd2, Btk, Btn2a2, C030037D09Rik, C130060C02Rik, C1qtnf2, C1qtnf6, C2cd4b,
C2cd5, C330013E15Rik, C87436, Ca12, Ca13, Ca8, Caap1, Cab39l, Cabcoco1, Calcrl, Calhm5, Camk1g, Camsap3, Camta2, Cand2, Capns1, Capsl, Carhsp1, Carinh, Carns1, Cartpt, Casp3, Castor1, Cbr1, Cbx5,
Ccdc117, Ccdc13, Ccdc138, Ccdc160, Ccdc191, Ccdc28b, Ccdc86, Ccdc97, Cchcr1, Ccnb2, Ccnh, Ccnt1, Ccs, Cd200r1, Cd46, Cd55, Cd93, Cda, Cdc20, Cdc25a, Cdc37, Cdc6, Cdh1, Cdh6, Cdhr1,
Cdk1, Cdk18, Cdk2, Cdk20, Cdk5rap1, Cdk5rap2, Cdk6, Cdk7, Cdkal1, Cenpe, Cenpk, Cenpt, Cenpw, Cep112, Cep15, Cep152, Cep162, Cep20, Cep41, Cep72, Cerox1, Cetn3, Cfap144, Cfap210, Cfap263,
Cfap299, Cfap300, Cfap36, Cfap43, Cfap44, Cfap45, Cfap65, Cfap95, Cfdp1, Cftr, Cgas, Cgrrf1, Chac1, Chaserr, Chchd3, Chrdl1, Chrm2, Churc1, Cib2, Cibar1, Cimip5, Clcn6, Cldn1, Cldn34c1, Clec2d,
Clic1, Clip3, Clk4, Clmb, Clpx, Clspn, Cmklr2, Cmtm3, Cmtm5, Cmtr2, Cnot3, Cnpy2, Cnr1, Cntln, Cntnap3, Col12a1, Col16a1, Col27a1, Colec12, Commd2, Commd4, Commd6, Comtd1, Copg2, Coro7,
Cox15, Coxfa4, Coxfa4l3, Cpeb3, Cped1, Cpne3, Cpne5, Cpox, Cpped1, Crat, Crbn, Creb3l2, Creb5, Crebl2, Creld1, Crlf2, Crnde, Crppa, Crtc1, Cryl1, Cse1l, Cspg4, Cstf2, Cstpp1, Ctc1,
Cth, Ctsd, Ctso, Ctu1, Cuta, Cwc22, Cwf19l1, Cwf19l2, Cxcl1, Cxcl10, Cxcl14, Cxcr4, Cyb5d2, Cyb5r3, Cyba, Cybrd1, Cyp4f13, Cyp4f16, Cyp4x1, Cyp51, D130017N08Rik, D330023K18Rik, D330050G23Rik, D430020J02Rik, D630003M21Rik,
D630023F18Rik, D630041G03Rik, Dach2, Dancr, Daw1, Dbndd2, Dbx2, Dcaf1, Dcaf12l2, Dclk2, Dcps, Dcun1d2, Ddb1, Ddit3, Ddit4, Ddt, Ddx19a, Ddx31, Ddx46, Ddx54, Ddx60, Cr2, Degs1, Dennd4a, Dennd4c,
Deptor, Dera, Desi2, Dffb, Dgat1, Dglucy, Dhdds, Dhdh, Dhrs11, Dhtkd1, Hrh2, Dhx38, Dhx9, Diaph3, Dkk3, Dlat, Dlgap5, Dll1, Dmac2, Dmap1, Dmtn, Dnah1, Dnah7a, Dnaja2, Dnajb6,
Dnajc10, Dnajc15, Dnajc16, Dock2, Dph2, Dph6, Dpp6, Dpp7, Dpy19l3, Dpyd, Drc1, Drc2, Dusp1, Dusp10, Dusp2, Dusp26, Dvl2, Dydc1, Dync1li1, Dzip1, Dzip1l, E130006D01Rik, E130114P18Rik, E2f6, E2f7,
E2f8, E330013P04Rik, Eaf2, Ebag9, Ebna1bp2, Ech1, Eci2, Edc3, Edc4, Eed, Eef1akmt2, Eef1d, Efcab12, Efcc1, Efhb, Efhc2, Efhd1, Efl1, Efna4, Egflam, Ehhadh, Eif2b1, Eif2b2, Eif2s3x, Eif2s3y,
Eif3c, Eif3k, Eif3l, Eif4enif1, Eif5a, Elac2, Elapor1, Elapor2, Elavl2, Elf1, Ell3, Elmo1, Eln, Eloc, Emc9, Emilin2, Eml2, Endod1, Enkd1, Enox2, Enpep, Entrep3, Eny2, Epb41l4a, Epha2,
Epha3, Epha7, Ephb1, Ephb3, Ephx3, Epn2, Epop, Ercc5, Ercc6, Erfe, Ergic2, Eri3, Ermn, Ern1, Esd, Espl1, Esr1, Esr2, Esyt3, Etaa1, Etfb, Etfbkmt, Ethe1, Etnk2, Eva1c,
Exoc1, Exoc4, Exosc2, Exosc3, Exosc6, Extl1, Eya2, F11r, Faap100, Faap24, Fadd, Fads2, Fam13a, Fam161b, Fam174c, Fam181a, Fam184b, Fam227a, Fam228b, Fam229b, Fam98c, Fan1, Fancf, Far1, Farsb,
Fasn, Fbln1, Fbln7, Fbn2, Fbxl15, Fbxl21, Fbxl3, Fbxl8, Fbxo25, Fbxo48, Fbxw17, Fcgr2b, Fchsd1, Fcrl2, Fes, Fgd4, Fhit, Fibin, Fig4, Fip1l1, Fkbp7, Fkbpl, Flad1, Flcn, Flt3l,
Fmo5, Fmr1os, Fn1, Fntb, Fosl1, Foxi3, Foxo4, Foxp2, Foxred1, Foxred2, Frem2, Frmd8, Fsd1, Fstl1, Fstl5, FUT10, Fv1, Fxyd5, Fzd9, G6pdx, Gabpa, Gabpb2, Gabra2, Gabre, Galc,
Galk2, Galnt15, Ganc, Gapdh, Gbp2, Gch1, Gdap2, Gemin6, Gemin7, Gemin8, Get1, Gfod2, Gfpt2, Gfus, Ggct, Ggnbp1, Ggps1, Ghdc, Gins1, Gins3, Gk5, Glb1, Glb1l2, Gldc, Gli2,
Glmn, Glrx2, Glt1d1, Gm10549, Gm11627, Gm11837, Gm12522, Gm13446, Gm14325, Gm14379, Gm16596, Gm16702, Gm16845, Gm16861, Gm16894, Gm19710, Gm20257, Gm20754, Gm2762, Gm2897, Gm3604, Gm5148, Gm973, Gm9962, Gng3,
Gng7, Gnptab, Golga1, Golim4, Gosr1, Gpalpp1, Gpatch2, Gpc4, Gphr, Gpr101, Gpr153, Gpr155, Gpr156, Gpr157, Gpr160, Gpr22, Gpr25, Gpr52, Gpr68, Gprasp3, Gprc5a, Gprc5c, Gpt2, Gpx8, Grb14,
Grhl3, Grin2d, Grip1, Grip1os2, Gripap1, Grm1, Gsdmd, Gsta4, Gstcd, Gsto2, Gstp1, Gstz1, Gtf2a1, Gtf2f1, Gtf2f2, Gtf2h4, Gtf3c6, Gtpbp4, Gusb, Gxylt2, H1f1, H1f3, H2-Ab1, H2-K1, H2-K2,
H2-M3, H2-Q2, H2-Q4, H2-T11-ps, H2-T22, H2-T23, H2ac12, H2ac21, H2ac25, H2ac4, H2ac6, H2bc11, H2bc13, H2bc14, H2bc15, H2bc22, H2bc3, H2bc7, H2bc9, H3c11, H3c13, H3c6, H3c8, H4c14, H4c3,
H4c6, H4c8, Hacd2, Hadh, Haghl, Hapln4, Haspin, Haus2, Haus3, Haus6, Hbq1b, Hcfc1r1, Hcn3, Hcrtr2, Hdac8, Hddc2, Hddc3, Hdhd3, Hebp2, Hemk1, Hey1, Hfm1, Hibch, Hic1, Hint3,
Hlx, Hnrnpk, Hpgd, Hps5, Hps6, Hs3st3b1, Hsbp1, Hscb, Hsd17b8, Hsd3b7, Hspa12b, Hspa4l, Hspbp1, Hspg2, Htr1f, Htra1, Hus1, Hyal1, Hyal2, Hycc1, Hyi, Hykk, Iah1, Iba57, Icam1,
Idh1, Idh3a, Idh3g, Idnk, Ifi27, Ifih1, Ifitm7, Ifnar1, Ift22, Ift46, Ift56, Ift57, Ift70a1, Ift70b, Iftap, Igsf10, Il10ra, Il17d, Il20ra, Ildr1, Ilf2, Inafm1, Ing4, Ino80b, Ino80c,
Inpp1, Inpp5b, Inpp5f, Inppl1, Insc, Insl6, Insyn2b, Ints1, Ip6k2, Ipo7, Iqcj, Iqschfp, Irak1bp1, Irak4, Irf8, Isg20, Isyna1, Itfg2, Itga1, Itga9, Itgb4, Itm2a, Itpk1, Itpr1, Itpripl1,
Jam2, Jam3, Jpt1, Kalrn, Kank1, Kank4, Kansl2, Katnal2, Kbtbd12, Kbtbd4, Kbtbd6, Kbtbd7, Kcnc4, Kcnip4, Kcnj4, Kcnj8, Kcnk12, Kcnk5, Kcnk9, Kcns1, Kcnt2, Kctd7, Kdm5b, Kidins220, Kif11,
Kif13b, Mpp1, Kif22, Kif24, Kif6, Kifc1, Kiss1r, Sco1, Klf13, Klf14, Klhl13, Klhl4, Klhl6, Klrg2, Kmt5b, Kpna3, Krcc1, Ky, Kyat1, Kyat3, L3mbtl4, Lactb2, Lama1, Lama3, Lamtor2,
Laptm5, Larp6, Lars2, Ldaf1, Ldhd, Dld, Ldoc1, Lemd2, Leng8, Lgr4, Lgr5, Lin37, Lipa, Liph, Lipt2, Tbx1, Llgl2, Lmo7, Lmtk2, Loxl2, Lpar1, Lrfn3, Lrfn4, Lrfn5, Lrmda, Lrpap1,
Lrpprc, Lrrc14, Lrrc51, Lrrc57, Lrrc63, Lrriq1, Lrrtm3, LTO1, Lxn, Lyl1, Lynx1, Maea, Maff, Magi2, Magohb, Mak16, Malt1, Man2c1, Manba, Mansc1, Maob, Map2k3os, Map3k15, Mapk15, Mapk1ip1,
Mapk1ip1l, Marchf10, Marveld2, Marveld3, Masp1, Matk, Mblac1, Mc5r, Mcm3, Mcm6, Mcmbp, Mctp2, Mcts1, Mcts2, Meak7, Med11, Med17, Med25, Med4, Med6, Megf10, Megf9, Meis1, Mettl15, Mettl18,
Mfap1a, Mfap1b, Mfge8, Mfn2, Mgst3, Mib1, Mien1, Minar2, Minpp1, Mir100hg, Mir125b-2, Mir1895, Mir1900, Mir1932, Mir344g, Mir5100, Mir5122, Mir5135, Mir707, Mir762, Mir9-2, Mir99ahg, Mirlet7i, Mis18bp1, Miso1,
Mkks, Mkrn3, Mks1, Mlh3, Mlkl, Mlph, Mlst8, Mmadhc, Mmgt1, Mmp15, Mmp28, Mn1, Mobp, Mocos, Mon1b, Mospd2, Mpi, Mpp7, Mppe1, Mpped2, Mpzl3, Mrap2, Mre11a, Mreg, Mrgpre,
Mrgprf, Mrm1, Mrpl12, Mrpl13, Mrpl16, Mrpl19, Mrpl3, Mrpl32, Mrpl33, Mrpl42, Mrpl48, Mrpl9, Mrps17, Mrps5, Mrps7, Msl3l2, Msmo1, Msrb1, Mtcp1, Mterf4, Mtfmt, Mtfp1, Mthfd2l, Mtln, Mtmr12,
Mtrf1, Mturn, Mtus1, Mtx3, Mvp, Myadml2, Mycbpap, Myh9, Myl12b, Myo16, Myo1e, Myo5a, Myo5b, Myocd, Myof, Myzap, N4bp2l2, Naca, Nadsyn1, Naga, Nap1l3, Napa, Napb, Napepld, Napg,
Nat8f4, Nck1, Nckap5l, Ndc1, Ndrg1, Ndufa1, Ndufaf1, Ndufb10, Ndufb6, Ndufs4, Ndufs8, Neil3, Nek5, Nek8, Nell1, Nemf, Nemp2, Neu4, Nfatc2, Nfkb1, Nfkbie, Nfxl1, Nhej1, Nhlrc3, Nipal3,
Nit1, Nkapl, Nkiras2, Nkx3-1, Nmnat1, Nmnat2, Nmral1, Nmrk1, Nmt2, Nnat, Noazfp, Nod1, Nod2, Nol10, Nol3, Nop14, Nos3, Nox4, Npas3, Npat, Npl, Npr2, Nprl3, Npy2r, Nqo1,
Nr1h2, Nr1h3, Nr3c2, Tec, Nrdc, Nrros, Nrtn, Nsfl1c, Nt5dc1, Ntaq1, Ntn4, Ntsr1, Nudcd1, Nudcd3, Nudt13, Nudt14, Nudt5, Nup133, Nup62cl, Nusap1, Nvl, Nxph1, Oas1c, Obi1, Odf2l,
Ogfod3, Olfm3, Omg, Oprk1, Oprm1, Nrp, Or52n4, Orc6, Otud5, Ovca2, Oxct2b, Pa2g4, Pabpc4l, Pacc1, Padi2, Pafah1b3, Paip1, Pak2, Pak3, Pakap, Pank4, Paox, Parp1, Parp10, Parp11,
Parp2, Parp4, Pawr, Pbk, Pbld2, Pcdh15, Pcdha12, Pcdha3, Pcdha4b, Pcdha5, Pcdhac1, Pcdhb1, Pcdhb2, Pcdhb22, Pcdhga1, Pcdhga2, Pcdhga3, Pcdhga4, Pcdhga5, Pcdhga6, Pcdhga7, Pcdhgb1, Pcdhgb2, Pcdhgb4, Pcdhgb6,
Pcdhgb7, Pcdhgb8, Pcdhgc4, Pcgf1, Pcgf6, Pcmt1, Pcmtd2, Pcp4l1, Pctp, Pde1c, Pdha1, Pdk4, Pdzd11, Peak1, Pear1, Peg13, Pepd, Pex11a, Pex6, Pex7, Pfdn1, Pfkp, Pfn3, Pggt1b, Phc3,
Phka2, Phpt1, Phtf1, Pi4kb, Pick1, Pigo, Pih1d1, Pik3c3, Pik3r4, Pisd-ps2, Pja2, Pkd1l3, Pkp2, Pla2g15, Plau, Plcd4, Plcg2, Plek2, Plekha1, Plekha2, Plekhh3, Plpp7, Plscr3, Ccn3, Plxnb3,
Pms1, Pnma8a, Pnrc2, Pofut4, Poglut2, Pola1, Polg2, Polq, Rpa2, Polr1d, Polr1g, Polr2e, Polr2f, Polr2i, Polr3b, Polr3c, Polr3gl, Pom121l2, Pon2, Pon3, Pop5, Pop7, Pou3f4, Ppdpf, Ppic,
Ppme1, Ppp1r35, Ppp1r37, Ppp1r3b, Ppp1r42, Ppp2r5e, Ppp6c, Ppp6r3, Pramel12, Prc1, Prcc, Prdx4, Prelid2, Prelid3b, Prelp, Prim1, Prkcsh, Prkg1, Prkra, Prmt7, Prob1, Prokr1, Prorp, Prorsd1, Proser2,
Prpf18, Prpf3, Prpf40a, Prpsap2, Prr12, Prr13, Prr15, Prr16, Prrg4, Prrt3, Prrt4, Cap1, Prtg, Prxl2a, Prxl2b, Psg16, Psma5, Psmc5, Psmd1, Psmd12, Psmd4, Psmd6, Psme1, Psmg1, Psmg3,
Pspc1, Tep1, Ptgdr, Ptges, Ptgfr, Ptgs2, Pthlh, Ptpn21, Lars1, Pts, Pttg1, Pvalb, Pwwp3b, Pxmp2, Pxmp4, Pycr1, Pygb, Pygo2, Pyroxd1, Qng1, Qsox2, Rab19, Rab1b, Rab20, Rab22a,
Rab29, Rab37, Rab39b, Rab3b, Rab3d, Rab9b, Rabggta, Rabl2, Racgap1, Rad23a, Rad51d, Rai2, Raly, Ramp3, Rap2c, Rasa2, Rasgrf2, Rasl11b, Rassf6, Rbak, Rbck1, Rbm10, Rbm11, Rbm12b1, Rbm12b2,
Rbm15b, Rbm18, Rbm26, Rbm4, Rbm48, Rbpjl, Rbsn, Rc3h1, Rdh11, Rdh12, Rdh13, Rem1, Ret, Rfc3, Rflnb, Rgs2, Rhpn1, Ric3, Rilpl2, Rassf4, Rint1, Riok3, Rit2, Rnaseh2a, Rnaseh2b,
Rnf111, Rnf113a1, Rnf141, Rnf181, Rnf182, Rnf5, Rnh1, Ror2, Rpap2, Rpe, Rpl22, Rpl34, Rpl34-ps1, Rpl4, Rpn2, Rps12, Rps26, Rps27, Rps27rt, Rps6ka5, Rps6kb2, Rps6kc1, Rps9, Rpusd1, Rpusd3,
Rrp12, Rrp1b, Rrp36, Rsbn1, Rsl1, Rsl1d1, Rsph14, Rsph4a, Rspo2, Rsrp1, Rtcb, Rtkn2, Rtl8a, Rtn1, Rtp4, Rubcn, Rubcnl, Rufy1, Rwdd3, S100b, S1pr5, Saal1, Sack1d, Saysd1, Sbno1,
Scd1, Scg2, Scgn, Scml2, Scn9a, Scnn1g, Sco2, Scrn2, Scyl2, Sdc1, Sdc2, Sdc4, Sdcbp, Sdhaf3, Sec11a, Sec13, Sec14l2, Sec14l5, Sec22b, Sec61a2, Sec61g, Selenbp1, Selenop, Selenow, Sema4a,
Sema6d, Senp1, Sepsecs, Serhl, Serpina3n, Serpinb6b, Serpinb9, Serpine1, Setdb1, Wbp4, Sf3a3, Sgcd, Sgip1, Sgms1os1, Sh2b3, Sh3bgr, Sh3bgrl2, Sh3bgrl3, Shank2, Sharpin, Shcbp1, Shcbp1l, Shisa5, Shisal2b, Shkbp1,
Shoc2, Shroom3, Sidt1, Sigmar1, Sike1, Silc1, Ska2, Skap2, Skic8, Slbp, Slc12a6, Slc13a5, Slc16a6, Slc19a3, Slc1a1, Slc22a4, Slc22a5, Slc25a14, Slc25a17, Slc25a27, Slc25a3, Slc25a40, Slc25a43, Slc25a53, Slc26a11,
Slc29a3, Slc2a10, Slc35b2, Slc35e2, Slc35f2, Slc35g1, Sat2, Slc38a7, Slc39a1, Slc39a6, Slc41a1, Slc41a2, Slc49a3, Slc4a4, Slc4a7, Slc52a2, Slc60a2-ps2, Slc68a2, Slc6a20a, Slc7a10, Slc7a14, Slc7a4, Slc7a8, Slc8a1, Slc9a1,
Slc9b2, Slc9d1, Slfn5, Slfn9, Slitrk3, Slitrk6, Smarcad1, Smc1b, Smc2, Smc6, Smim10l2a, Smim18, Smim30, Smim7, Smkr1-ps, Smoc1, Smpdl3b, Smug1, Smyd3, Smyd5, Snai1, Snap47, Snapin, Sned1, Snhg10,
Snhg17, Snhg26, Snhg4, Snhg6, Snhg7, Snord104, Snord49b, Snrnp27, Snrnp35, Snrnp70, Snrpb2, Snrpd2, Snrpe, Snx17, Snx19, Snx2, Snx22, Acat2, Sorbs2, Sox1ot, Sox2ot, Sox6, Sox7, Spag1, Spag6,
Spag8, Spart, Spata13, Spata17, Spc24, Specc1, Spef1, Spef2, Spin4, Spint2, Spock2, Sppl2a, Sprn, Sprtn, Spryd4, Sptlc2, Srebf1, Srek1ip1, Srgap1, Srpk3, Srprb, Srrm4, Srsf7, Srxn1, Ssh1,
Ssr3, St14, St3gal6, St6galnac3, St6galnac4, St7, Stamos, Stard4, Stard5, Stat2, Stbd1, Steep1, Stk26, Stk32b, Stk35os1, Stk4, Stmn2, Stoml2, Sub1, Sugp1, Sugp2, Sulf1, Sumo3, Supt20, Supt4a,
Supt7l, Surf1, Surf2, Surf6, Susd2, Syap1, Syce2, Synj1, Synpo2, Syt10, Syt7, Sytl4, Tab1, Tac1, Taf11, Taf13, Taf5, Taf8, Tafa4, Tap1, Tbc1d9, Tbca, Tbcb, Tbce, Tbl3,
Tcaf2, Tcf15, Tcf20, Tcn2, Tcta, Tctn3, Tdrd5, Tdrkh, Tead4, Tefm, Tek, Polk, Tent4b, Tert, Tex26, Tfb1m, Tfb2m, Tfpt, Tgfbi, Tgfbrap1, Tgm2, Tgoln1, Thg1l, Thoc6, Thrsp,
Tial1, Ticam1, Ticrr, Tigar, Timm22, Timm29, Timm9, Tinf2, Tjp1, Tlcd4, Tll1, Tll2, Tlr2, Tlr4, Tlr5, Tmbim4, Tmcc2, Tmco4, Tmed4, Tmem125, Tmem126b, Tmem129, Tmem14a, Tmem177, Tmem18,
Tmem196, Tmem204, Tmem208, Tmem209, Tmem25, Tmem258, Tmem35b, Tmem43, Tmem50a, Tmem53, Tmem62, Tmem63c, Tmem74, Tmem97, Tmod3, Tmsb15b2, Tnfaip2, Tnfaip3, Tnfaip6, Tnfrsf12a, Tnfrsf13c, Tnfrsf21, Tnfrsf22, Tnfrsf23, Tnfrsf8,
Tnfsf10, Tnfsf9, Tnrc6c, Toe1, Tom1l1, Tomm34, Tomm6, Tomt, Top2a, Top2b, Tor1b, Tpcn1, Tpcn2, Tpd52l2, Trappc3, Trdmt1, Trex1, Trf, Triap1, Trib1, Trib3, Trim14, Trim27, Trim28, Trip4,
Trmo, Trmt2b, Trmt44, Trp53bp1, Trpc5, Trpc7, Trpm3, Trps1, Tsc1, Tsc22d3, Tsc22d4, Tsn, Tspan31, Tspyl2, Tspyl3, Ttc39c, Ttf2, Ttll4, Ttll7, Ttpa, Tuba1a, Tubb2a, Tusc1, Txlng, Txndc12,
Txndc17, Uaca, Uba2, Uba6, Ubc, Ube2l6, Ube2t, Ube3d, Ubiad1, Ubxn4, Uckl1, Ufsp2, Uggt2, Umps, Unc13b, Upp1, Uqcc1, Uqcc2, Uqcrfs1, Urod, Usp27x, Usp28, Usp37, Usp39, Usp46,
Usp54, Usp8, Ust, Utp15, Utp25, Utp6, Uxt, Vamp3, Vat1, Vat1l, Vcf2, Vcpip1, Vezt, Vgll2, Vgll4, Vipas39, Vipr2, Vkorc1, Vma22, Vps36, Vps37c, Vrk3, Wac, Wasf2, Wasf3,
Wbp2, Wdr31, Wdr4, Wdr46, Wdr70, Wdr76, Wdr91, Wdtc1, Wfdc1, Wif1, Wnk1, Wnt5a, Wrap73, Wscd1, Xbp1, Xpa, Xpo1, Xpo5, Ydjc, Yipf4, Yju2, Yju2b, Ythdc2, Zbtb21, Zbtb43,
Zc3h11a, Zc3h3, Zc3h8, Zc3hav1l, Zcchc10, Zcchc24, Zfp1008, Zfp105, Zfp108, Zfp109, Zfp11, Zfp111, Zfp113, Zfp114, Zfp13, Zfp146, Zfp182, Zfp184, Zfp229, Zfp28, Zfp286, Zfp322a, Zfp335, Zfp346, Zfp366,
Zfp389, Zfp410, Zfp426, Zfp429, Zfp454, Zfp456, Zfp458, Zfp459, Zfp472, Zfp473, Zfp488, Zfp518b, Zfp563, Zfp572, Zfp575, Zfp593, Zfp599, Zfp607a, Zfp607b, Zfp619, Zfp644, Zfp65, Zfp661, Zfp677, Zfp689,
Zfp712, Zfp729a, Zfp738, Zfp748, Zfp760, Zfp770, Zfp780b, Zfp799, Zfp808, Zfp820, Zfp85, Zfp850, Zfp865, Zfp869, Zfp872, Zfp873, Zfp9, Zfp92, Zfp93, Zfp933, Zfp935, Zfp938, Zfp939, Zfp940, Zfp943,
Zfp945, Zfp951, Zfp953, Zfp961, Zfp964, Zfp974, Zfpl1, Zfr, Zfyve1, Zfyve26, Zhx1, Zic3, Zim1, Zkscan16, Zkscan17, Zkscan3, Zkscan6, Zmat4, Zmynd15, Znhit3, Zpbp, Zscan26, Zswim9
